exodeoxyribonuclease V activity
Escherichia coli K-12, Gene Ontology annotations

Catalysis of the exonucleolytic cleavage (in the presence of ATP) in either 5' to 3' or 3' to 5' direction to yield 5'-phosphooligonucleotides.

Identifier: GO:0008854
Parent terms: is a DNA exonuclease activity, producing 5'-phosphomonoesters
Aspect: molecular function
Evidence codes: EXP inferred from experiment; IDA direct assay; IEA electronic annotation

Genes annotated directly (3):
- recB (exodeoxyribonuclease V subunit RecB): enables, IDA PMID:1618858; EXP PMID:4552016; IEA
- recC (exodeoxyribonuclease V subunit RecC): enables, IDA PMID:1618858; IEA
- recD (exodeoxyribonuclease V subunit RecD): enables, IDA PMID:1618858; IEA

Complexes and other annotated entities (1):
- Exodeoxyribonuclease V complex: enables, IDA PMID:9167969
